magnesium ion homeostasis
Candida parapsilosis CDC317, Gene Ontology annotations

Any process involved in the maintenance of an internal steady state of magnesium ions within an organism or cell.

Identifier: GO:0010960
Parent terms: is a monoatomic cation homeostasis; is a inorganic ion homeostasis
Aspect: biological process
Evidence codes: IEA electronic annotation

Genes annotated directly (1):
- CPAR2_405700 (uncharacterized protein): acts upstream of or within, IEA
